GO term: smooth muscle contractile fiber
Species: Gallus gallus
Database: Gene Ontology annotations
Description: The contractile fiber of smooth muscle cells.
Identifier: GO:0030485
Parent terms: is a contractile muscle fiber
Child terms with annotated genes: smooth muscle dense body (1)
Aspect: cellular component
Evidence codes: IEA electronic annotation

Genes annotated directly (2):
- PECAM1 (platelet and endothelial cell adhesion molecule 1): located in, IEA
- ACTA2 (actin, alpha 2, smooth muscle, aorta): located in, IEA

Further genes annotated to more specific terms (1):
ACTN1
